DNA-binding transcription activator activity, RNA polymerase II-specific
Homo sapiens, Gene Ontology annotations

A DNA-binding transcription factor activity that activates or increases transcription of specific gene sets transcribed by RNA polymerase II.

Identifier: GO:0001228
Synonyms: RNA polymerase II transcription regulatory region sequence-specific DNA binding transcription factor activity involved in positive regulation of transcription; transcriptional activator activity, RNA polymerase II transcription regulatory region sequence-specific DNA binding
Parent terms: is a DNA-binding transcription factor activity, RNA polymerase II-specific; is a DNA-binding transcription activator activity
Aspect: molecular function
Evidence codes: EXP inferred from experiment; IBA biological aspect of ancestor; IC inferred by curator; IDA direct assay; IEA electronic annotation; IGI genetic interaction; IMP mutant phenotype; ISS sequence or structural similarity; NAS non-traceable author statement; TAS traceable author statement

Genes annotated directly (283):
- LMX1A (LIM homeobox transcription factor 1 alpha): enables, ISS (has input UniProtKB:P04426; part of embryonic brain development; part of midbrain development; has input UniProtKB:Q06219; has input UniProtKB:O35160); IEA
- MEIS2: enables, IDA PMID:10764806; ISS; IBA; IEA
- TLX2: enables, IDA PMID:10869550
- NKX6-3 (NK6 homeobox 3): enables, IDA (has input GKN1) PMID:26314965; IDA (has input BAK1; has input BBC3; has input BNIP3; has input PDCD4; has input GKN1) PMID:26314965
- RREB1: enables, IDA PMID:8816445; IBA
- ZNF212: enables, IDA (part of positive regulation of transcription by RNA polymerase II; occurs in nucleus; has input PLD3) PMID:34815492; IEA
- SP100: enables, IDA PMID:11909962; IDA PMID:16177824
- FOS: enables, IDA (part of positive regulation of miRNA transcription; has input RNAcentral:URS00002E99CB_9606) PMID:30670568; IEA
- ZNF555: enables, IDA PMID:26184877
- NR3C1: enables, IDA PMID:16728402; IDA (has input LMO3) PMID:23823477; IDA (part of cellular response to glucocorticoid stimulus; occurs in nucleus) PMID:28139699
- ZNF750: enables, IDA PMID:22364861; IBA
- RXRB: enables, IDA PMID:12767074
- HOXC11: enables, IDA PMID:9582375
- CRX: enables, IDA PMID:10625658
- ZIC3: enables, IDA PMID:17764085; IEA
- HOXA10: enables, IDA PMID:21471217
- TFCP2: enables, IEA; IBA
- FOXC2: enables, IDA PMID:20956529
- GABPA: enables, IDA PMID:12750007; IDA PMID:22306510; IEA
- CASZ1: enables, IDA PMID:27693370
- RFXANK: contributes to, IDA PMID:9806546
- GCM1: enables, IDA PMID:15385555; IEA
- GATA3: enables, IDA PMID:2017177; IEA
- E2F5: enables, IDA PMID:17062573
- NKX2-5: enables, IMP PMID:15649947; IDA (has input RNAcentral:URS00004F4657_9606; has input RNAcentral:URS00000D864F_9606) PMID:19578358; IEA
- MTF1: enables, IDA PMID:9582278; IBA; IEA
- ELF1: enables, IDA PMID:8756667; IEA
- RBPJ: enables, IDA PMID:18663143; IEA
- DUX1: enables, IDA PMID:9736770
- ZNF639: enables, IDA PMID:20484494
- STAT3: enables, IDA (has input HAMP) PMID:16835372; IMP (occurs in liver; has input HAMP) PMID:16946298; IGI with RNAcentral:URS00004E0808_9606, IL6 (has input TNF; occurs in peripheral blood mononuclear cell) PMID:31886314; IGI with RNAcentral:URS00004E0808_9606, IL6 (has input IL1B; occurs in peripheral blood mononuclear cell) PMID:31886314; 2 more
- HOXB7: enables, IDA (has input FGF2) PMID:8756643
- NR1I2: enables, IDA PMID:11114890
- ATF2: enables, IDA (has input CCND3) PMID:16300731; IDA PMID:18671972; IDA PMID:19861239; IEA
- MYCN (MYCN proto-oncogene, bHLH transcription factor): enables, IDA (has input PTK2) PMID:17327229
- ATF6B: contributes to, IDA (has input HSPA5) PMID:14973138
- USF2: enables, IMP (part of cellular response to glucose stimulus) PMID:7852331; ISS (part of glucose mediated signaling pathway; has input FASN); IEA
- IRF1: enables, IMP PMID:15509808; IDA PMID:32385160
- NFYA: contributes to, IDA (part of regulation of transcription by RNA polymerase II; happens during mitotic G1 phase; has input TK1) PMID:9419421 | enables, IEA
- MLXIP: enables, IDA PMID:11073985
- HOXB3: enables, IDA PMID:9556594
- GLIS3: enables, ISS PMID:14500813; ISS PMID:18263616
- ETV1: enables, IDA PMID:12750007; IEA
- RFXAP: contributes to, IDA PMID:9118943; IDA PMID:9806546
- WT1: enables, IDA (has input DNMT3A) PMID:23042785; ISS
- ATF1: enables, IDA PMID:1655749
- GATA1: enables, IDA PMID:15920471; IEA
- CEBPG: enables, IDA PMID:15833715
- NR1H4: enables, IDA (has input NAGS; causally upstream of urea metabolic process; part of cellular response to bile acid) PMID:21757002; IDA PMID:24211198; IDA PMID:27471003; IEA
- SIX1: enables, IDA PMID:15141091; IMP PMID:15141091
- SRF: enables, IDA (part of positive regulation of transcription by RNA polymerase II; has input SREBF2; causally upstream of negative regulation of amyloid-beta clearance) PMID:19098903; IDA PMID:20808827; IGI with MRTFA (has input RNAcentral:URS0000554A4F_9606; part of positive regulation of miRNA transcription) PMID:23764775; ISS; 1 more
- PRDM2: enables, IDA (has input HMOX1) PMID:8654390; IMP (has input HMOX1) PMID:8654390
- CARF: enables, IDA PMID:11832226
- GRHL3: enables, IDA PMID:23685552; IBA
- OTX1: enables, IDA PMID:18849347
- FOXF1: enables, IMP PMID:8626802
- HOXD8 (homeobox D8): enables, IDA PMID:1756725
- CDC5L: enables, IDA PMID:11082045
- HNF4G: enables, IDA (has input HAS2) PMID:23896584
- TFAP2A: enables, IDA (has input ERBB3) PMID:11278550; IDA PMID:20808827; IBA
- ARX: enables, IDA (has input KDM5C) PMID:31691806
- MZF1 (myeloid zinc finger 1): enables, IDA PMID:7579328
- KLF4: enables, IMP PMID:21539536; ISS; IEA
- TBX5: enables, ISS (has input SCN5A; occurs in His-Purkinje system; causally upstream of cell-cell signaling; has input GJA5; occurs in His-Purkinje system); IEA
- RAX2: enables, IDA PMID:15028672
- PGR: enables, IDA PMID:17785366
- YY2: enables, IDA (has input FOS; has input TP53) PMID:15087442
- STAT6: enables, IDA (has input IRF1) PMID:8810328
- FOXO1: enables, IDA PMID:17024043; IDA PMID:28851713; ISS; IEA
- ATF5: enables, IDA (has input CCND3) PMID:16300731; IBA
- ETV5: enables, IMP PMID:15857832; IEA
- PROX1: enables, IDA (has input CCNE1; part of positive regulation of endothelial cell migration) PMID:19210544
- JUN (Jun proto-oncogene, AP-1 transcription factor subunit): enables, IDA PMID:19861239; IDA PMID:2833704; IEA
- CEBPE: enables, IDA PMID:10233885
- CTCFL: enables, IDA PMID:16140944; IBA
- NPAS4: enables, IDA PMID:14701734
- RFX4: enables, IDA PMID:16893423
- ESR1: enables, IDA PMID:12047722
- SP1: enables, IDA (has input BACE1) PMID:14701757; IDA PMID:16691198; IDA (has input CTH; occurs in aortic smooth muscle cell; regulates hydrogen sulfide biosynthetic process; part of smooth muscle cell differentiation) PMID:21659522; IDA PMID:2833704
- TCF4: enables, IEA; ISS PMID:8978694
- ZBTB17: enables, IMP PMID:19160485; IDA PMID:9312026; IMP PMID:9312026
- PAX6: enables, IDA (has input RNAcentral:URS000001C659_9606; part of positive regulation of miRNA transcription; occurs in neural stem cell) PMID:24802670; IEA
- LHX4: enables, IDA (has input POU1F1) PMID:15998782
- SOX11: enables, ISS; IBA; IEA
- NRF1: enables, IDA PMID:19674972; IMP PMID:19674972; IDA (has input IDE) PMID:23525105
- SREBF1: enables, IDA (occurs in hepatocyte; has input RNAcentral:URS000075D261_9606) PMID:24296663; IDA (occurs in neuron; has input HNRNPK) PMID:31501273; IDA (occurs in neuron; part of positive regulation of miRNA transcription; has input RNAcentral:URS0000591950_9606) PMID:31501273; IEA
- ISL1: enables, IDA PMID:19619559; IEA
- MEOX2: enables, IDA PMID:17074759; IMP PMID:17074759
- SOX4: enables, IDA PMID:19147588; ISS; IBA
- PPARG: enables, IDA (has input RNAcentral:URS0000527F89_9606; part of positive regulation of miRNA transcription) PMID:25704091
- HOXB2: enables, IDA (has input NCBI_Gene:18935) PMID:15289435
- TBX3: enables, IDA (occurs in heart; part of cardiac epithelial to mesenchymal transition) PMID:22130515
- SALL2: enables, IDA PMID:21362508; IMP PMID:21362508
- RELA (RELA proto-oncogene, NF-kB subunit): enables, IDA (part of canonical NF-kappaB signal transduction; occurs in chromatin) PMID:1406630; IDA (part of regulation of transcription by RNA polymerase II) PMID:1406630; IDA PMID:1406630; IDA PMID:17350185; 7 more
- USF1: enables, IMP (part of cellular response to glucose stimulus) PMID:7852331; ISS (part of glucose mediated signaling pathway; has input FASN); IEA
- VENTX: enables, IDA (has input CDKN2A) PMID:21325273
- RFX6: enables, IDA PMID:20148032
- ARNT2: enables, TAS; IEA
- LITAF: enables, IMP (has input TNFSF15) PMID:21217782
- TFAP2B: enables, IDA (has input IGFBP5) PMID:7559606; ISS; IBA; IEA
- E2F4: enables, IDA PMID:11418595; IDA PMID:17062573
- RFX5: enables, IDA (has input HLA-DRA) PMID:10586057; IGI with RFXANK, RFX5 PMID:9806546
- ZSCAN21: enables, IDA PMID:19549071
- DDIT3: enables, IDA PMID:22065586; IBA
- HOXC10: enables, IDA (has input LAMB2) PMID:10835276
- HINFP (histone H4 transcription factor): enables, IDA PMID:18850719; IDA PMID:19170105
- NRL: enables, IMP PMID:17335001; IDA PMID:8552602
- RAX: enables, IDA PMID:10625658
- CREB3L3: enables, IDA PMID:11353085; IMP PMID:11353085
- MEF2A: enables, IDA PMID:15466416; IDA PMID:7760790; ISS; IEA
- HOXA5: enables, IDA PMID:10879542
- SPIB: enables, IMP (has input NCBI_Gene:111519) PMID:10196196
- PLAG1: enables, IDA PMID:10646861; IEA
- FOXA2: enables, ISS PMID:12642491
- PHOX2B: enables, IDA PMID:16144830; IDA PMID:32094113; IEA
- POU4F1: enables, ISS; IEA; ISS (has input CDKN1A) PMID:18421303
- STAT5B: enables, IDA PMID:29844444; IEA
- HHEX: enables, IMP PMID:20028982
- PRRX1: enables, IDA PMID:9334314; IEA
- MAFF: enables, IDA (has input GCLC) PMID:12490281
- FOXJ3 (forkhead box J3): enables, IDA (has input E2F1) PMID:22740631
- FOXR1: enables, IDA PMID:34723967
- LEF1: enables, IMP PMID:23001182
- CREB3: enables, IDA (has input HERPUD1; part of positive regulation of transcription by RNA polymerase II) PMID:16940180; IMP PMID:16940180
- NKX2-6: enables, IMP PMID:15649947
- PHOX2A: enables, IDA PMID:32094113; IEA
- MYC (MYC proto-oncogene, bHLH transcription factor): enables, IDA PMID:10723141; IDA (occurs in trophoblast cell; has input RNAcentral:URS00000A68B2_9606; occurs in cytotrophoblast; part of positive regulation of miRNA transcription) PMID:27791094
- GATA4: enables, IDA PMID:21220346; IGI with UniProtKB:P97471 PMID:21330551
- FOXD2: enables, IDA (has input PRKAR1A) PMID:12621056
- NFIC: enables, IDA PMID:1524678
- ZNF24: enables, IDA PMID:11532988
- HOXB1: enables, IDA (has input NCBI_Gene:18424) PMID:9556594
- KLF6: enables, IDA (has input ATF3) PMID:18755691; IEA
- FOXF2: enables, IDA PMID:8626802; IMP PMID:8626802
- SOX17: enables, ISS (part of heart development); IBA; IEA
- TFAP4: enables, IDA PMID:2833704; IEA
- HAND2: enables, IDA PMID:15486975; ISS; IEA
- IKZF3: enables, IMP PMID:34155405; IEA
- NFAT5: enables, IDA PMID:11485737; IDA (has input SLC6A6) PMID:41652173
- NR2E3: enables, IMP (has input ESR1) PMID:22174013
- HSF2: enables, IDA PMID:10561509
- ZBED1: enables, IDA (has input RPS6) PMID:17220279; IDA (has input RPS6; has input RPS10; has input RPS12) PMID:17220279
- MYB: enables, IDA (has input ELANE) PMID:10233885; IDA (has input ANK1; has input RNAcentral:URS0000377E71_9606; part of positive regulation of miRNA transcription; part of negative regulation of megakaryocyte differentiation) PMID:25857263; IEA
- TP73: enables, IDA PMID:16343436; IGI with UniProtKB:P17208 (has input CDKN1A; has input BAX) PMID:18421303
- EN2: enables, ISS PMID:12642491
- ALX1: enables, TAS PMID:8756334; IDA PMID:9753625; IBA
- NFIB: enables, IDA PMID:19540848; IEA
- HOXD13: enables, IMP PMID:24789103; IEA
- REL: enables, IDA PMID:1406630
- NFATC3: enables, IDA PMID:15173172; IMP PMID:15173172
- NHLH1: enables, IDA PMID:12878195
- E2F1: enables, IDA PMID:17062573
- MYBL1: enables, IDA PMID:7987850; ISS; IEA
- KLF10: enables, IDA (has input ITGAD) PMID:15087465
- HOXD3: enables, IDA (has input ITGB3) PMID:14610084
- MEF2B: enables, IDA PMID:7760790
- GRHL1: enables, IDA PMID:12175488; IMP PMID:29309642; IBA
- PBX2: enables, IDA (has input NCBI_Gene:269523) PMID:19356220; IBA
- ZFX: enables, IDA PMID:24831540; IMP PMID:38325380; IBA
- NKRF: enables, IDA (has input IFNB1) PMID:10562553; IBA
- SOX30: enables, IDA PMID:10359848; ISS; IEA
- E2F2: contributes to, IDA PMID:7739537 | enables, IDA PMID:7739537
- USF3: enables, IDA PMID:33058301; IBA
- CDX1: enables, IDA PMID:15774940
- ETV4: enables, IDA (has input PTGS2) PMID:24983502; IEA
- ATF3: enables, IDA (has input CCND3) PMID:16300731; IEA; ISS (has input UniProtKB:D3ZDH4; occurs in endothelial cell) PMID:18308734
- HLF: enables, IDA PMID:10073576; IDA PMID:8065331; IMP PMID:8065331; IDA PMID:8164688; 1 more
- PPARA: enables, IDA PMID:9748239
- IRF2: enables, IMP PMID:9540062
- SMAD3: enables, IDA (has input RNAcentral:URS00002075FA_9606; occurs in smooth muscle cell of the carotid artery; part of positive regulation of miRNA transcription) PMID:24378993; IDA (has input RNAcentral:URS00003768C5_9606; occurs in smooth muscle cell of the carotid artery; part of positive regulation of miRNA transcription) PMID:24378993; IDA (occurs in smooth muscle cell of the carotid artery; part of positive regulation of miRNA transcription; has input RNAcentral:URS0000574A2C_9606) PMID:24378993; IMP (has input RNAcentral:URS000006FDD4_9606; occurs in smooth muscle cell of the carotid artery; part of positive regulation of miRNA transcription) PMID:24378993; 4 more
- ZNF175: enables, IDA PMID:17170456; IEA
- EHF: enables, IDA PMID:10644770; IDA PMID:17027647; IEA
- NFE2L1: enables, IEA; ISS PMID:10601325; ISS PMID:11342101; ISS PMID:20385086; 1 more
- ZNF300: enables, IDA PMID:20585888; IEA
- KLF5 (KLF transcription factor 5): enables, IDA PMID:16595680
- HSF1: enables, IDA PMID:25963659; IDA PMID:7760831
- MEF2C: enables, IDA PMID:15486975
- ERG: enables, IMP (has input CDH5) PMID:18195090
- PLSCR1: enables, IDA PMID:16091359
- E4F1: enables, IDA PMID:10869426; IDA PMID:9121437
- GTF2I: enables, IDA PMID:9334314
- GLI2: enables, IDA PMID:15994174; IDA PMID:9557682
- HIF1A: enables, IDA (has input VEGFA; causally upstream of positive regulation of vascular endothelial growth factor signaling pathway) PMID:19071119; IDA (has input RNAcentral:URS00005FDE16_9606) PMID:19782034; IMP (part of cellular response to hypoxia; has input RNAcentral:URS000009262D_9606; has input RNAcentral:URS000039ED8D_9606) PMID:24983504; IEA
- MIXL1: enables, IEA; ISS; ISS (has input KDR; has input PDGFRA); ISS PMID:22164283
- HOXD4: enables, IDA (has input HOXD9) PMID:1756725; IMP (has input HOXD9) PMID:1756725
- MYBL2: enables, IDA PMID:10770937
- SHOX: enables, IDA PMID:11751690; IMP PMID:11751690
- NR4A3: enables, IDA PMID:20558821; IEA
- OTX2: enables, IDA PMID:12559959; IDA PMID:20530484
- TCF15: contributes to, IEA
- IRF5: enables, IDA (has input IFNA1) PMID:12600985
- FOXK2: enables, IDA PMID:9065434
- RPS3: enables, IMP (has input RELA; has input NF-kappaB p50/p65 complex) PMID:18045535
- RLF: enables, ISS PMID:8545128
- ATOX1: enables, ISS (part of response to oxidative stress; part of regulation of removal of superoxide radicals; occurs in nucleus; has input SOD3)
- FOXO4: enables, IDA (has input IGFBP1) PMID:11689711; IEA
- ZNF143: enables, IDA (has input NCBI_Gene:21454) PMID:10893243; IEA
- UBP1: enables, IDA PMID:8114710; IBA
- MITF (melanocyte inducing transcription factor): enables, IDA PMID:14737107; IMP PMID:14737107; IDA PMID:20530484; IEA
- TWIST1: enables, IMP PMID:12270142
- CREBRF: enables, IDA (has input HERPUD1) PMID:16940180
- LHX3 (LIM homeobox 3): enables, IDA PMID:15271874
- MYOG: enables, IDA PMID:11076940; TAS PMID:19783823; IEA
- SOX18: enables, IDA PMID:22292085; IBA
- POU4F2: enables, IDA PMID:17637757; IDA (occurs in heart; has input CCND1) PMID:17637757; IDA PMID:21241485; ISS; 2 more
- NFE2L2: enables, IDA (has input NQO1) PMID:17015834; IMP (has input TXN; part of cellular response to hydrogen peroxide) PMID:22492997; IEA
- YY1: enables, IDA (has input CACNA1C; occurs in regular atrial cardiac myocyte) PMID:30241939; IDA (occurs in regular atrial cardiac myocyte; has input RNAcentral:URS0000759CF4_9606) PMID:30241939
- FOXC1: enables, IDA (has input FOXO1) PMID:17993506; ISS; IEA
- SOX9: enables, IDA PMID:20484372; IDA PMID:20530484; IDA (has input PIK3CA) PMID:21367821; IDA (has input COL2A1; occurs in aortic valve) PMID:22110751; 2 more
- ETS1 (ETS proto-oncogene 1, transcription factor): enables, IDA PMID:11909962; IDA (has input TNC) PMID:15001984; IDA PMID:15247905; IMP (has input NR4A1) PMID:31146003
- E2F3: contributes to, IDA PMID:7739537 | enables, IDA PMID:17062573; IDA PMID:7739537
- GRHL2: enables, IDA PMID:23814079; IMP PMID:29309642; IBA
- MYOD1: enables, IDA PMID:11076940; IEA
- GLIS1: enables, NAS PMID:18263616
- IRF3: enables, IMP (has input NCBI_Gene:15977) PMID:17560375; TAS (part of innate immune response; part of cGAS/STING signaling pathway; part of positive regulation of cytokine production involved in inflammatory response) PMID:37403426
- TFDP2 (transcription factor Dp-2): contributes to, IDA PMID:7739537
- SCX: enables, IDA PMID:10775504
- RUNX1: enables, IDA PMID:9199349; IMP PMID:9199349
- FOXJ2 (forkhead box J2): enables, IDA PMID:10777590
- DBP: enables, IDA PMID:10073576; IDA PMID:20093779; IEA
- DUX4: enables, IDA (has input NCBI_Gene:18740) PMID:17984056; IDA PMID:30315230
- GLI3: enables, IDA (has input GLI1; part of positive regulation of smoothened signaling pathway) PMID:10075717; IDA (part of positive regulation of smoothened signaling pathway; occurs in nucleus) PMID:10375510; IDA PMID:27146893
- ELF3: enables, IDA (has input SPRR2A) PMID:9234700; IEA
- AR: enables, IDA PMID:16728402; IDA (part of positive regulation of miRNA transcription; has input RNAcentral:URS00001DC04F_9606) PMID:25802280
- ELK1 (ETS transcription factor ELK1): enables, IDA PMID:12750007; IMP (has input NR4A1) PMID:31146003
- CEBPA (CCAAT enhancer binding protein alpha): enables, IMP (occurs in liver; has input HAMP) PMID:16946298; ISS (has input UniProtKB:Q60994); IEA; ISS (part of white fat cell proliferation; occurs in white adipocyte; occurs in nucleus) PMID:36228616
- NR1I3: enables, IDA PMID:11114890
- IRX3: enables, IEA; ISS (occurs in cardiac Purkinje fiber; has input GJA5; part of positive regulation of gap junction assembly) PMID:21825130
- PLAGL2: enables, IDA PMID:15361364; IEA
- HOXC4 (homeobox C4): enables, IDA (has input IGH) PMID:15252056
- SATB2: enables, IDA PMID:22825848; IEA
- TFDP1: contributes to, IDA PMID:7739537
- TP53: enables, IDA (has input CDKN1A; occurs in chromatin) PMID:12609999; IDA (has input BAX) PMID:17145718; IDA (has input RGCC) PMID:17146433; IDA (has input RNAcentral:URS0000446722_9606; part of positive regulation of miRNA transcription) PMID:22578566; 1 more
- NR2C2: enables, IDA (has input LHCGR) PMID:10644740; IDA PMID:9556573
- SMAD2: enables, IDA (part of transforming growth factor beta receptor signaling pathway) PMID:31582430; IDA PMID:9389648; IEA; ISS (has input PIN1) PMID:24964035
- SOX10: enables, TAS PMID:9722528
- TCF3: enables, IDA PMID:10652346; IDA PMID:10775504; IDA PMID:11802795; IDA PMID:14752053; 1 more
- ATF6: enables, IDA (has input HSPA5) PMID:14973138
- EGR4: enables, IDA (has input TNF) PMID:12560487
- TCF12: enables, IDA PMID:11802795
- ONECUT2: enables, IDA PMID:11478782
- SMAD1 (SMAD family member 1): enables, IDA PMID:12270938
- KLF7: enables, IDA PMID:9774444
- FOXO3: enables, IDA PMID:28851713; ISS; IEA
- ZNF76: enables, IDA (has input NCBI_Gene:21454) PMID:10893243; IEA
- NFYC: contributes to, IDA (part of regulation of transcription by RNA polymerase II; happens during mitotic G1 phase; has input TK1) PMID:9419421 | enables, IEA
- FOXI1: enables, IDA PMID:19214237; IEA
- NR1H2: enables, IDA PMID:9013544; IEA
- TFEC: enables, TAS PMID:9256061; IEA
- HOXA1: enables, IDA (has input CCND1) PMID:15665309
- ELK3: enables, IDA PMID:12788937
- IRF4: enables, IDA PMID:12374808; IMP PMID:29537367; IMP PMID:36662884; IMP PMID:36917008
- POU4F3: enables, IDA PMID:15465029; IDA (has input RIT2; occurs in neuron) PMID:23805044
- EGR1: enables, IDA (has input RNAcentral:URS000039E1E1_9606; occurs in T cell) PMID:19307576; IDA (has input EGR1; has input SERPINE1; has input TF) PMID:20018936; IEA
- NFKB1 (nuclear factor kappa B subunit 1): contributes to, IEA | enables, IDA PMID:1406630; IMP (part of positive regulation of transcription by RNA polymerase II) PMID:16938301; IDA (part of positive regulation of transcription by RNA polymerase II; has input NOS1; part of canonical NF-kappaB signal transduction) PMID:23811396; IDA (part of canonical NF-kappaB signal transduction; occurs in chromatin) PMID:34721373
- SOX12: enables, ISS; IBA; IEA
- NFIA: enables, IDA PMID:17010934
- TFAP2C: enables, IDA (has input ERBB3) PMID:11278550; IBA
- CDX4: enables, IDA PMID:21471217; IMP PMID:21471217
- FOSL2: enables, IDA PMID:13679379
- POU2F1: enables, IC (part of positive regulation of miRNA transcription; has input RNAcentral:URS00001DC04F_9606) PMID:25802280
- NFYB: contributes to, IDA (part of regulation of transcription by RNA polymerase II; happens during mitotic G1 phase; has input TK1) PMID:9419421 | enables, IGI with CEBPZ PMID:11306579; IEA
- ARNT: enables, TAS
- NFKB2: enables, IDA PMID:12835724
- FOXA1 (forkhead box A1): enables, IC (has input RNAcentral:URS00001DC04F_9606; part of positive regulation of miRNA transcription) PMID:25802280; ISS
- EGR2: enables, IDA PMID:12687019; IEA
- GMEB1: enables, TAS PMID:10386584; IBA; IEA
- NKX2-8: enables, IDA PMID:12167706
- PLAGL1: enables, IDA PMID:9671765; IBA; IEA
- SMAD4 (SMAD family member 4): enables, IDA (has input SNAI1) PMID:18832382; IDA PMID:9389648; IEA
- GLI1: enables, IDA PMID:10559945; NAS PMID:18263616; IEA
- ZFY: enables, ISS PMID:32406922
- NEUROD1: enables, IDA PMID:14752053; IDA PMID:19619559; IEA
- BARX2: enables, IMP PMID:14744868
- ELK4: enables, IMP (has input INSIG2) PMID:20145255
- ELF4 (E74 like ETS transcription factor 4): enables, IDA PMID:14625302
- HOXA7: enables, IDA PMID:11435435
- POU2F3: enables, IDA PMID:12624109; IMP PMID:12624109
- VEZF1: enables, IDA (has input EDN1) PMID:11504723; IMP PMID:36657711
- FOXP3: enables, IDA PMID:19276356
- ZNF395: enables, IMP PMID:28316371
- CREB1: enables, IDA (part of positive regulation of transcription by RNA polymerase II; part of cAMP/PKA signal transduction; occurs in nucleus) PMID:11522779; IDA (occurs in nucleus) PMID:11522779; IDA PMID:19861239; ISS (has input ZFHX3; part of cellular response to retinoic acid); 1 more
- KLF15: enables, IMP (has input BMPER) PMID:19767294; IEA

Genes annotated directly: enables, IEA (108):
ASCL2, ATOH1, BACH1, BARHL1, BARHL2, BATF, BCL11B, BHLHA15, CEBPB, CEBPD, CREB3L2, CREB3L4, CSRNP1, CSRNP2, CSRNP3, DLX2, DLX3, DMRT1, DMRT2, EBF1, EBF2, EBF4, EGR3, ELF5, EPAS1,
ESRRA, ESRRG, ETV2, ETV6, FEV, FEZF2, FIGLA, FLI1, FOSB, FOXD1, FOXL2, FOXN1, FOXO6, GATA2, GBX2, GCM2, GSX1, HEYL, HOXA13, HOXA9, HOXB5, HOXC13, HOXD10, IRF6, JUNB,
JUND, KLF13, KLF18, KMT2D, LHX2, MAF, MAFA, MAFB, MAFG, MEOX1, MESP1, MLXIPL, MSGN1, MSX1, MYF5, MYF6, MYT1L, NEUROD2, NEUROD6, NFATC2, NHLH2, NR1H3, NR2E1, NR6A1, ONECUT3,
OVOL2, PAX5, PAX9, PITX1, POU1F1, POU3F2, PROP1, PTF1A, RBPJL, RFX2, RORB, SIX2, SIX4, SIX5, SPI1, SPIC, SREBF2, STAT5A, TBX19, TBX20, TBX21, TEAD1, TEAD4, TFE3, TFEB,
THAP11, TLX1, TP63, ZBTB35, ZBTB7B, ZFAT, ZIC1, ZNF292

Genes annotated directly: enables, IBA (28):
- GFI1B (growth factor independent 1B transcriptional repressor)
- GMEB2 (glucocorticoid modulatory element binding protein 2)
- LOC122539214 (Zinc finger protein LOC122539214)
- MECOM (MDS1 and EVI1 complex locus)
- MEIS3 (Meis homeobox 3)
- MEIS3P1 (Meis homeobox 3 pseudogene 1)
- MEIS3P2 (Meis homeobox 3 pseudogene 2)
- PBX4 (PBX homeobox 4)
- PRDM15 (PR/SET domain 15)
- PRDM16 (PR/SET domain 16)
- REPIN1 (replication initiator 1)
- SOX14 (SRY-box transcription factor 14)
- SOX15 (SRY-box transcription factor 15)
- SOX3 (SRY-box transcription factor 3)
- SOX7 (SRY-box transcription factor 7)
- SRY (sex determining region Y)
- TFAP2D (transcription factor AP-2 delta)
- TFCP2L1 (transcription factor CP2 like 1)
- ZBTB16 (zinc finger and BTB domain containing 16)
- ZNF276 (zinc finger protein 276)
- ZNF329 (zinc finger protein 329)
- ZNF345 (zinc finger protein 345)
- ZNF485 (zinc finger protein 485)
- ZNF580 (zinc finger protein 580)
- ZNF597 (zinc finger protein 597)
- ZNF71 (zinc finger protein 71)
- ZNF780B (zinc finger protein 780B)
- ZNF784 (zinc finger protein 784)

Genes annotated directly: enables, IBA; IEA (10):
SOX2, MEIS1, TFAP2E, ATF4, SOX21, FOXH1, SOX1, ALX4, PBX1, PBX3

Genes annotated directly: enables, ISS; IEA (17):
- TCF21 (transcription factor 21)
- FOXJ1 (forkhead box J1)
- NR4A2 (nuclear receptor subfamily 4 group A member 2)
- ATMIN (ATM interactor)
- CLOCK (clock circadian regulator)
- HAND1 (heart and neural crest derivatives expressed 1)
- GLIS2 (GLIS family zinc finger 2)
- DLX5 (distal-less homeobox 5)
- NKX2-2 (NK2 homeobox 2)
- ZBED4 (zinc finger BED-type containing 4)
- HNF1A (HNF1 homeobox A)
- PRDM12 (PR/SET domain 12)
- PDX1 (pancreatic and duodenal homeobox 1)
- SIX3 (SIX homeobox 3)
- HNF4A (hepatocyte nuclear factor 4 alpha)
- NR4A1 (nuclear receptor subfamily 4 group A member 1)
- NEUROG3 (neurogenin 3)

Genes annotated directly: enables, ISS (8):
CREB3L1 ESRRB NFATC1 NKX6-1 ONECUT1 OSR2 PRDM4 SP7

Complexes and other annotated entities (17):
- CSL-NOTCH1-MAML transcriptional activation complex: enables, IDA PMID:32601208
- bZIP transcription factor complex, ATF1-CREB1: enables, IDA PMID:1655749
- bZIP transcription factor complex, ATF4-CREBZF: enables, IDA PMID:16343488
- MLXIP-MLX transcription factor complex: enables, NAS PMID:11073985
- bZIP transcription factor complex, CEBPA-CEBPA: enables, IDA PMID:11242107
- bZIP transcription factor complex, ATF1-ATF1: enables, IDA PMID:1655749
- bZIP transcription factor complex, ATF3-JUN: enables, NAS PMID:1406655
- Myb-MuvB transcriptional activation complex: enables, NAS PMID:22391450
- c-Myb-C/EBPbeta complex: enables, EXP PMID:11792321
- AP-1 transcription factor complex FOS-JUN-NFATC2: enables, IDA PMID:9510247
- MLXIPL (MLX interacting protein like)
- Myb-MuvB-FOXM1 transcriptional activation complex: enables, NAS PMID:22391450
- bZIP transcription factor complex, FOS-JUN: enables, IDA PMID:7816143
- beta1-catenin - LEF1 complex: enables, IDA PMID:11751639
- RFX gene regulatory complex: enables, IDA PMID:10938133
- CCAAT-binding factor complex: enables, IDA PMID:23332751
- ISGF3 complex: enables, IDA PMID:24065129
